Organism: Rattus norvegicus
Source: Gene Ontology annotations
Aspect: molecular function
Evidence codes: IBA biological aspect of ancestor; IDA direct assay; ISO sequence orthology; ISS sequence or structural similarity

Genes annotated directly (2):
- Acr (acrosin): enables, ISS; ISO
- Faah (fatty acid amide hydrolase): enables, IDA PMID:12734197; IBA

Further genes annotated to more specific terms (2):
- Aspg (asparaginase)
- Asrgl1 (asparaginase and isoaspartyl peptidase 1)

GO term: amidase activity
Catalysis of the reaction: a monocarboxylic acid amide + H2O = a monocarboxylate + NH4+.
Identifier: GO:0004040
Synonyms: acetamidase activity
Parent terms: is a hydrolase activity, acting on carbon-nitrogen (but not peptide) bonds, in linear amides
Child terms with annotated genes: asparaginase activity (2)
